Infectious Encephalitis
Rattus norvegicus, Rat Genome Database disease ontology annotations

Brain inflammation caused by an infectious agent..

Identifier: DOID:9003824
Synonyms: Encephalitis Infection; Encephalitis Infections
Parent terms: is a Central Nervous System Infections; is a encephalitis
Child terms with annotated genes: viral encephalitis (59)
Evidence codes: ISO sequence orthology

Genes annotated directly (6):
- Col4a1 (collagen type IV alpha 1 chain): ISO from ClinVar PMID:23225343
- Dock8 (dedicator of cytokinesis 8): ISO from ClinVar PMID:25741868
- Flna (filamin A): ISO from ClinVar PMID:16299064
- Palb2 (partner and localizer of BRCA2): ISO from ClinVar PMID:17200668
- Sh2d1a (SH2 domain containing 1A): ISO from ClinVar
- Slc13a3 (solute carrier family 13 member 3): ISO from ClinVar PMID:17576681

Further genes annotated to more specific terms (58):
- Ace (angiotensin I converting enzyme)
- Adrb2 (adrenoceptor beta 2)
- Apoe (apolipoprotein E)
- App (amyloid beta precursor protein)
- Aqp4 (aquaporin 4)
- Bace1 (beta-secretase 1)
- Becn1 (beclin 1)
- Calca (calcitonin-related polypeptide alpha)
- Calcr (calcitonin receptor)
- Camk2n1 (calcium/calmodulin-dependent protein kinase II inhibitor 1)
- Ccr1 (C-C motif chemokine receptor 1)
- Ccr2 (C-C motif chemokine receptor 2)
- Ccr5 (C-C motif chemokine receptor 5)
- Cd274 (CD274 molecule)
- Cd40 (CD40 molecule)
- Cd40lg (CD40 ligand)
- Cd68 (Cd68 molecule)
- Cdk5 (cyclin-dependent kinase 5)
- Cx3cr1 (C-X3-C motif chemokine receptor 1)
- E2f1 (E2F transcription factor 1)
- Gdnf (glial cell derived neurotrophic factor)
- Ido1 (indoleamine 2,3-dioxygenase 1)
- Ifih1 (interferon induced with helicase C domain 1)
- Ifnl1 (interferon, lambda 1)
- Il1rl1 (interleukin 1 receptor-like 1)
- Il33 (interleukin 33)
- Irf3 (interferon regulatory factor 3)
- Irf5 (interferon regulatory factor 5)
- Lcn2 (lipocalin 2)
- Lta (lymphotoxin alpha)
- Mavs (mitochondrial antiviral signaling protein)
- Mfn1 (mitofusin 1)
- Mmp2 (matrix metallopeptidase 2)
- Mmp9 (matrix metallopeptidase 9)
- Nefl (neurofilament light chain)
- Olig2 (oligodendrocyte transcription factor 2)
- Oprm1 (opioid receptor, mu 1)
- Pdcd1 (programmed cell death 1)
- Rfc1 (replication factor C subunit 1)
- Rig1 (RNA sensor RIG-1)
- Ripk3 (receptor-interacting serine-threonine kinase 3)
- Rnasel (ribonuclease L)
- S100b (S100 calcium binding protein B)
- Snora31 (small nucleolar RNA, H/ACA box 31)
- Stat4 (signal transducer and activator of transcription 4)
- Sting1 (stimulator of interferon response cGAMP interactor 1)
- Tbk1 (TANK-binding kinase 1)
- Tcf20 (transcription factor 20)
- Ticam1 (TIR domain containing adaptor molecule 1)
- Tlr2 (toll-like receptor 2)
- Tlr3 (toll-like receptor 3)
- Tlr4 (toll-like receptor 4)
- Tlr9 (toll-like receptor 9)
- Traf3 (Tnf receptor-associated factor 3)
- Trem2 (triggering receptor expressed on myeloid cells 2)
- Tyrobp (transmembrane immune signaling adaptor Tyrobp)
- Unc93b1 (unc-93B1 regulator of TLR signaling)
- Vwf (von Willebrand factor)
